Nontoxic multinodular goiter
Homo sapiens, Enrichr library PheWeb 2019

Set type: genes mapped to variants associated with a trait
Resource: http://pheweb.sph.umich.edu/

Genes (28):
- SPINK2 (serine peptidase inhibitor Kazal type 2)
- RGS3 (regulator of G protein signaling 3)
- SLC4A8 (solute carrier family 4 member 8)
- NSG2 (neuronal vesicle trafficking associated 2)
- ELAVL2 (ELAV like RNA binding protein 2)
- RP11-463C8.4
- NRXN1 (neurexin 1)
- UBXN2B (UBX domain protein 2B)
- TUSC1 (tumor suppressor candidate 1)
- GRID2 (glutamate ionotropic receptor delta type subunit 2)
- RGS7BP (regulator of G protein signaling 7 binding protein)
- TMEM63C (transmembrane protein 63C)
- KCNMB2 (potassium calcium-activated channel subfamily M regulatory beta subunit 2)
- TMPRSS15 (transmembrane serine protease 15)
- CDH23 (cadherin related 23)
- FGF7 (fibroblast growth factor 7)
- FAM227B (family with sequence similarity 227 member B)
- MAPK4 (mitogen-activated protein kinase 4)
- TFAM (transcription factor A, mitochondrial)
- GALK2 (galactokinase 2)
- MTRNR2L12 (MT-RNR2 like 12 (pseudogene))
- COL11A1 (collagen type XI alpha 1 chain)
- CPA6 (carboxypeptidase A6)
- MCHR2 (melanin concentrating hormone receptor 2)
- CPOX (coproporphyrinogen oxidase)
- CYP2S1 (cytochrome P450 family 2 subfamily S member 1)
- ABCC9 (ATP binding cassette subfamily C member 9)
- COPS2 (COP9 signalosome subunit 2)
